Organism: Homo sapiens
Source: miEAA, miRTarBase mature

microRNAs (75):
hsa-miR-106b-5p, hsa-miR-5006-5p, hsa-miR-4753-3p, hsa-miR-106a-5p, hsa-miR-1261, hsa-miR-3609, hsa-miR-6778-3p, hsa-miR-93-5p, hsa-miR-3662, hsa-miR-136-5p, hsa-miR-5590-3p, hsa-miR-3174, hsa-miR-130a-3p, hsa-miR-890, hsa-miR-3135b, hsa-miR-6809-3p, hsa-miR-301b-3p, hsa-miR-6836-3p, hsa-miR-106a-3p, hsa-miR-6784-5p, hsa-miR-377-3p, hsa-miR-4693-5p, hsa-miR-892a, hsa-miR-6873-5p, hsa-miR-142-5p,
hsa-miR-4728-3p, hsa-miR-5579-5p, hsa-miR-6791-3p, hsa-miR-454-3p, hsa-miR-4446-5p, hsa-miR-764, hsa-miR-4284, hsa-miR-24-3p, hsa-miR-5001-3p, hsa-miR-4796-3p, hsa-miR-3652, hsa-miR-188-5p, hsa-miR-125a-3p, hsa-miR-3934-5p, hsa-miR-3713, hsa-miR-519d-3p, hsa-miR-4724-3p, hsa-miR-8057, hsa-miR-5571-5p, hsa-miR-323b-3p, hsa-miR-6866-3p, hsa-miR-526b-3p, hsa-miR-504-3p, hsa-miR-203a-3p, hsa-miR-331-3p,
hsa-miR-6829-3p, hsa-miR-122-5p, hsa-miR-4639-5p, hsa-miR-543, hsa-miR-301a-3p, hsa-miR-3679-3p, hsa-miR-16-5p, hsa-let-7f-5p, hsa-miR-155-5p, hsa-miR-130b-3p, hsa-miR-20b-5p, hsa-miR-548ah-5p, hsa-miR-6763-3p, hsa-miR-222-3p, hsa-miR-411-5p, hsa-miR-4295, hsa-miR-4755-3p, hsa-miR-584-5p, hsa-miR-17-5p, hsa-miR-20a-5p, hsa-miR-4318, hsa-miR-3666, hsa-miR-6716-3p, hsa-miR-4678, hsa-miR-4430

microRNA set: NARS
